# progressive familial intrahepatic cholestasis

Organism: Homo sapiens
Source: Alliance of Genome Resources disease annotations
Evidence codes: IAGP association of genotype and phenotype; IEA electronic annotation

An intrahepatic cholestasis characterized by early onset of chronic unremitting cholestasis of hepatocellular origin that progresses to hepatic fibrosis, cirrhosis, and end-stage liver disease before adulthood.

Associated genes (3):
- ATP10A (ATPase phospholipid transporting 10A (putative)): implicated via orthology, IEA based on DNF2 (Sce)
- ATP10B (ATPase phospholipid transporting 10B (putative)): implicated via orthology, IEA based on DNF2 (Sce)
- ATP10D (ATPase phospholipid transporting 10D (putative)): implicated via orthology, IEA based on DNF2 (Sce)

Associated genes: implicated, IAGP (8):
- KIF12 (kinesin family member 12)
- MYO5B (myosin VB)
- PSKH1 (protein serine kinase H1)
- SEMA7A (semaphorin 7A (JohnMiltonHagen blood group))
- SLC51A (solute carrier family 51 member A)
- USP53 (ubiquitin specific peptidase 53)
- VPS33B (VPS33B late endosome and lysosome associated)
- ZFYVE19 (zinc finger FYVE-type containing 19)

Further genes annotated to more specific terms (5):
ABCB4, TJP2, ATP8B1, ABCB11, NR1H4

Identifier: DOID:0070221
Synonyms: PFIC
Parent terms: is a intrahepatic cholestasis; is a genetic disease
Child terms with annotated genes: progressive familial intrahepatic cholestasis 2 (1); progressive familial intrahepatic cholestasis 3 (1); progressive familial intrahepatic cholestasis 4 (1); progressive familial intrahepatic cholestasis 5 (1); progressive familial intrahepatic cholestasis 1 (1)
